# WAY-297191

Organism: Homo sapiens
Source: Probes & Drugs

Targets (6):
- KMT2A (lysine methyltransferase 2A): biochemical pActivity 4.65
- ALOX15 (arachidonate 15-lipoxygenase): biochemical pActivity 4.96
- MEN1 (menin 1): biochemical pActivity 4.65
- NPC1 (NPC intracellular cholesterol transporter 1): biochemical pActivity 5.2
- RAB9A (RAB9A, member RAS oncogene family): biochemical pActivity 5.4
- RORC (RAR related orphan receptor C): biochemical pActivity 5.2
